Organism: Homo sapiens
Source: miEAA, MNDR precursor

microRNAs (4):
hsa-mir-106b hsa-mir-122 hsa-mir-20a hsa-mir-493

microRNA set: Pituitary carcinoma
